PFOCR Pathway Figure Associations 2024
Organism: Homo sapiens
Source: Harmonizome
Sets of genes/proteins extracted from pathway figures in research publications using optical character recognition, updated for 2024

PMC2956082__F6: BID, CASP3, CASP7, CASP8, CASP9, XIAP
  Simple diagram of FTY720 action in the mitochondria mediated apoptotic pathway (Pathway Figure Optical Character Recognition, )
PMC2724661__F1: C3, C5, C7, C9, CD59
  Complement system in AD (Pathway Figure Optical Character Recognition, )
PMC2847521__F11: AHR, GATA3, RBX1
  Proposed model for the I3C disruption of a cross-regulatory positive feedback loop involving expression of GATA3 and ERA by stimulating the degradation of ERA protein (Pathway Figure Optical Character Recognition, )
PMC2981143__F1: DHFR, MTHFR, PEMT
  Folate metabolism and its contributions to physiological processes (Pathway Figure Optical Character Recognition, )
PMC3234195__F1: DES, LPA, MAG, PC
  Petroleum diesel, biodiesel, and ethanol (Pathway Figure Optical Character Recognition, )
PMC3051261__F11: EIF4E, MTOR, NPR1, RPS6
  Schematic Models of Tap46/Tap42/A4 Functions in TOR Signaling Pathways in Eukaryotes.(A) TOR signaling in yeast (Pathway Figure Optical Character Recognition, )
PMC2856329__F9: CDC42, IL1B, LTB, NFAT5, RAC1
  Brx-mediated osmotic stress-activated signaling system and its implications for the immune response (Pathway Figure Optical Character Recognition, )
PMC2757291__F6: APC, FYN, TEC
  The SLAM-Associated Protein (SAP)/Fyn/PKCθ Pathway is Required for Thymocyte-mediated CD4 T Cell Development (Pathway Figure Optical Character Recognition, )
PMC3185611__F1: IFNA1, IRF3, TLR3, TRAF3, TRAF6
  PRRs involved in detecting flaviviruses (Pathway Figure Optical Character Recognition, )
PMC2975200__F9: CYLD, HDAC6, MYD88, SQSTM1, TRAF6
  MyD88-induced protein accumulation pathways through SQSTM1 and HDAC6 (Pathway Figure Optical Character Recognition, )
PMC3116598__F1: ERBB2, MTOR, MYC
  p21-activated kinases in Erbb2-positive breast cancer. (Pathway Figure Optical Character Recognition, )
PMC3175721__F6: FAN1, MUS81, SIX4
  Models for context-dependent ICL repair during replication (Pathway Figure Optical Character Recognition, )
PMC2713319__F1: BID, FADD, FAS
  Apoptosis and Epithelial Injury in the Lungs (Pathway Figure Optical Character Recognition, )
PMC3116873__F1: CRK, CRKL, GRB2, SRC
  Oncogenic CagA Promotes Gastric Cancer Risk via Activating ERK Signaling Pathways: A Nested Case-Control Study (Pathway Figure Optical Character Recognition, )
PMC10515252__F4: EPHA2, IGFBP2, IGFBP3, METTL3, SOCS2, VEGFA
  m6A modifications interact with the CRC inflammatory microenvironment (Pathway Figure Optical Character Recognition, )
PMC2838081__F10: ATM, ATR, CDK2, E2F3, RAD18
  Molecular pathways regulated by C/EBPB during E-induced proliferation of uterine epithelial cells (Pathway Figure Optical Character Recognition, )
PMC2716493__F1: BAD, BID, FAS
  Two main pathways involved in apoptosis regulation (Pathway Figure Optical Character Recognition, )
PMC2841057__F1: AR, ATR, IRS1
  Aldosterone: Role in the Cardiometabolic Syndrome and Resistant Hypertension (Pathway Figure Optical Character Recognition, )
PMC2782081__F1: DGCR8, DICER1, DROSHA, RAN
  An overview of miRNA biogenesis (Pathway Figure Optical Character Recognition, )
PMC3115327__F3: ATM, ATRIP, GADD45A, RAD1
  Scheme of the signal transduction pathway in response to DNA damage (Pathway Figure Optical Character Recognition, )
PMC2757227__F1: CFTR, PDK1, PDK2, SGK1
  Regulation of ENaC and CFTR by SGK1/Nedd4-2 (Pathway Figure Optical Character Recognition, )
PMC3007169__F1: GLI1, GLI2, SMO
  Arsenic: a potentially useful poison for Hedgehog-driven cancers (Pathway Figure Optical Character Recognition, )
PMC3114474__F1: EGFR, ERBB3, HGF
  Mechanisms of Resistance to EGFR TKIs and Development of a New Generation of Drugs in Non-Small-Cell Lung Cancer. (Pathway Figure Optical Character Recognition, )
PMC3031466__F10: SNX1, SNX6, VPS29
  A PtdIns(3)P-mediated signaling pathway that drives the degradation of apoptotic cells (Pathway Figure Optical Character Recognition, )
PMC2811741__F7: CCL2, CCL22, MMP9
  Mast Cells Mobilize Myeloid-Derived Suppressor Cells and Treg Cells in Tumor Microenvironment via IL-17 Pathway in Murine Hepatocarcinoma Model (Pathway Figure Optical Character Recognition, )
PMC3111485__F5: FOS, GAB2, MPI, RAC2, SON
  A Large Gene Network in Immature Erythroid Cells Is Controlled by the Myeloid and B Cell Transcriptional Regulator PU.1. (Pathway Figure Optical Character Recognition, )
PMC2712453__F5: BAD, BCR, MTOR, PC
  Erb-associated signaling pathways (Pathway Figure Optical Character Recognition, )
PMC2778955__F10: IRF3, MAVS, RELA
  Expression of an IKKG Splice Variant Determines IRF3 and Canonical NFKB Pathway Utilization in ssRNA Virus Infection (Pathway Figure Optical Character Recognition, )
PMC3215886__F2: WNK1, WNK3, WNK4
  The "inhibitory" pathway of WNK4 (Pathway Figure Optical Character Recognition, )
PMC3163125__F1: C3, C4B, C5, C6, C7, C9
  Complement system: the classical complement pathway involves a sequentially acting multistep cascade in which the complement components C1q, C1s, C1r, C4, C2, and C3 play important roles (Pathway Figure Optical Character Recognition, )
